# bicoid mRNA localization (GO:0045450)

Organism: Drosophila melanogaster
Source: FlyEnrichr library GO Biological Process GeneRIF
Set type: genes linked to the term through PubMed papers that mention both

Genes (9):
- exu (exuperantia)
- bcd (bicoid)
- 45882
- stau (staufen)
- bsf (bicoid stability factor)
- Cdlc2 (Cytoplasmic dynein light chain 2)
- mira (miranda)
- sktl (skittles)
- osk (oskar)
